Organism: Mus musculus
Source: miEAA, Cellular miRNAome Highly expressed mature

microRNAs (5):
mmu-miR-486a-5p, mmu-miR-191-5p, mmu-miR-92a-3p, mmu-miR-181a-5p, mmu-miR-146b-5p

microRNA set: Highly expressed in Erythroblast derived
